# functional abnormality of the bladder

Organism: Homo sapiens
Source: Harmonizome dataset HPO Gene-Disease Associations
Set type: phenotype
Association: gene-phenotype associations by mapping disease genes to disease phenotypes
Measurement: association by data aggregation

Dysfunction of the urinary bladder. (Human Phenotype Ontology, HP_0000009)

Genes (129):
ABCD1, ACTG2, ALMS1, ALS2, AP5Z1, ARNT2, ARSA, ARVCF, ASXL1, ATL1, ATRX, ATXN1, ATXN10, ATXN2, ATXN3, AUH, B4GALNT1, BAZ1B, CCBE1, CCNQ, CHD7, CHMP2B, CHRM3, CLIP2, COL18A1,
COMT, CYP7B1, DBH, DDHD2, DLG3, EFEMP2, EHMT1, ELN, EXT1, EYA1, FA2H, FAM20A, FBLN5, FGFR2, FLNA, FLVCR1, FMR1, FUZ, GATA3, GBA2, GBE1, GJA1, GJC2, GP1BB, GTF2I,
GTF2IRD1, HDAC8, HEXB, HIRA, HMBS, HOXA13, HOXD13, HPSE2, HSPD1, HTRA1, IGHMBP2, JAG1, KANSL1, KCNJ10, KIF1A, KIF5A, LIMK1, LRIG2, MARS2, MBTPS2, MNX1, NIPA1, NIPBL, NOTCH3, NPHP3,
PANK2, PAX2, PIGA, PIGN, PIGO, PINK1, PRNP, PSAP, RAD21, RARB, RECQL4, REEP1, REEP2, RETREG1, RFC2, ROBO2, RPL11, RTN2, SACS, SALL1, SALL4, SEMA3E, SETBP1, SHANK3, SIX1,
SIX5, SLC20A2, SLC5A2, SLC9A6, SMC1A, SMC3, SOX17, SPAST, SPG11, SPG7, STAMBP, STRA6, TBL2, TBP, TBX1, TNXB, TP63, TREM2, TRPS1, TRPV4, TTR, TYROBP, UFD1, VANGL1, VANGL2,
WASHC5, WFS1, ZFYVE26, ZNF592

Link: http://compbio.charite.de/hpoweb/showterm?id=HP:0000009
